Organism: Homo sapiens
Source: Harmonizome dataset HMDB Metabolites of Enzymes
Set type: metabolite
Association: protein-metabolite associations by manual literature curation
Measurement: association by literature curation

Genes (34):
PNPLA3, PNLIPRP2, MOGAT2, CETP, MTTP, DGAT2, CES1, PNLIP, SLC27A1, PNLIPRP1, CD36, DGAT1, P4HB, CEL, CPT2, APOA4, PNPLA4, LIPA, LIPE, LIPC, CPT1B, MGLL, LPL, PLB1, MOGAT3,
MOGAT1, LIPG, APOB, LIPF, APOC3, APOA5, CPT1A, APOE, APOA1

Gene list: TG(22:5(4Z,7Z,10Z,13Z,16Z)/20:3n6/22:5(4Z,7Z,10Z,13Z,16Z))
Link: http://www.hmdb.ca/metabolites/HMDB55053
